Organism: Mus musculus
Source: miEAA, GO Annotations indirect mature

microRNAs (25):
- mmu-miR-140-5p
- mmu-miR-5101
- mmu-miR-26a-5p
- mmu-miR-142a-5p
- mmu-miR-27b-3p
- mmu-miR-20b-5p
- mmu-miR-106b-5p
- mmu-miR-24-3p
- mmu-miR-541-5p
- mmu-miR-106a-5p
- mmu-miR-17-5p
- mmu-miR-154-5p
- mmu-miR-327
- mmu-miR-1192
- mmu-miR-223-3p
- mmu-miR-146a-5p
- mmu-miR-344e-3p
- mmu-miR-20a-5p
- mmu-miR-410-3p
- mmu-miR-374b-5p
- mmu-miR-495-3p
- mmu-miR-369-3p
- mmu-miR-340-5p
- mmu-miR-344d-3p
- mmu-miR-93-5p

microRNA set: primary heart field specification (GO:0003138)
